IRF1 (interferon regulatory factor 1)
Homo sapiens, ChEA3 tissue library, cervix

Content: genes co-expressed with the factor in samples of this tissue

Co-expressed genes (300):
PARP8 RP11-5P18.1 NUP210L PLEKHG6 BEST1 BTBD18 RP3-522J7.5 SACK1E SLA2 H2BC18 H4C15 ZC3H12A FAM86B3P WDR38 KCNK6 ZNF394 CHRNG H2BC21 RP11-63K6.1 RP11-744K17.8 SEBOX ZNF79 AC012314.19 MYL6BP1 ZSCAN25
PDE12 DUSP1 AC010522.1 RP11-745A24.1 CTC-571O20.1 KLB KCNJ18 MYRF FEM1A H2BC14 ARHGAP30 POLR2J3 RP13-488H8.1 RP11-1017G21.3 RP1-128O3.5 CYCSP2 SNRPGP5 RP11-408I18.9 POU2AF1 RP11-286N22.8 SYS1 SH2D2A EGR1 RPS20P21 H2BC17
PABPC1P1 RPL7AP65 FTLP8 RPL29P14 ST7L ABLIM2 RP11-203M5.6 C15orf40 PROSER3 ST6GALNAC2 EIF1AD HIGD1AP13 H2BC9 ZNF530 KCNJ12 MTND1P9 RP11-760D2.12 TEAD3 CAND2 AC073072.1 ZMYND19P1 RP13-122B23.9 CH17-38B12.4 CIMAP1A PTGDR2
B3GALT4 RP1-261D10.1 CTD-2623H2.7 AP000662.9 H2BC5 P2RX5-TAX1BP3 TUBB1 DOC2GP RP11-478H13.4 ARL10 AC019206.1 CLDN19 KCNB1 RP11-98D18.7 MPLKIP SNX32 GARIN5B MED9 MRPS10P1 SLC10A1 SPRYD4 H4C14 ELOCP28 TMEM145 RP11-757C15.4
ING1 FOS DPRXP1 CTC-308K20.4 ERN2 C20orf144 RP11-333E13.2 AP4S1 CA14 MYT1L TTLL13 RPL31P52 TGIF1 SLC35E3 INPP5D AC008810.1 AL135745.1 AC073063.10 ZNF814 LL0XNC01-138C3.2 H3C15 H3C14 H4C8 KLF4P1 RP11-295B17.6
HYPK RP11-697E2.6 CD6 CATSPERH MCL1 H2AC18 AC107081.1 WTIP RP11-539E17.3 ZC3H11D NUCLEOLINP1 DNM1P38 RPS15AP11 CYREN VEGFA WDR74 SLC35E2A C12orf76 RP11-201O14.2 H2BC4 RP11-474L11.5 RP11-109P14.8 RP11-430L17.1 A1BG BORCS8
NENFP1 AMT RP11-479I16.2 H2BC12 RP11-132G19.3 FAAP20 ANKLE2 THRSP SERTAD1 GGCX RP11-1109M24.12 PGPEP1 PPP1R26P1 RPL7P30 TPH2 GSTO2 NUAK2 C10orf55 STK16 ALG11 CTD-2522B17.8 NFKBIE ZNF426 ARC DRC9
LINC03040 CRIPTOP2 ATP5MFP1 ACOT11 MOCS3 RP11-779O18.2 LAT2 GADD45B RPL7AP6 RPL3L RP11-22C8.1 DUSP4 ORAI2 TMEM138 OR7E18P RP11-792A8.3 TMEM212 PSMD8P1 OPRD1 MYEOV SLC25A44 DQX1 ACAP1 ANKLE1 SLC27A1
H1-12P ZNF7 MECOM TCF7 CTC-370J7.1 TRMT10B AC083855.5 H2BC15 RP11-392O18.2 ZKSCAN5 IL11 RP1-34B20.21 RPL23AP30 H2BC11 MED26 H3C4 C21orf58 SFXN5 SACK1C RPL27P12 MARCHF10 AC109631.1 H2BC20P TMOD4 PSMD9
TP53TG5 C12orf57 TTLL9 SLC6A14 TRIM11 RBM4 ZNF549 NIFKP9 ISG20L2 RGMA IL32 ALG1L13P PRKAB1 TRIM73 RRP8 TMEM120B PTCD1 LRTOMT ZNF264 NFATC2 CSRNP1 RP11-779O18.4 NLRP1 ZNF669 RPL21P121
H2AC8 RP11-314N13.10 WDR55 RPL31P47 KCND3 RPS16P5 RPL31P60 TEX22 NIT1 SACK1F TDRD10 RILPL2 TRPV3 RNF225 RP11-305E17.4 POLR2J2 OR8B9P AC093826.1 MRPL53P1 TULP1 ZFP36 RP11-680G24.4 RP11-505K9.3 H2AC9P RP11-548K12.4
CTD-2301A4.1 HSPA8P3 CLN5 TTC21A LEKR1 NTRK1 RPL29P2 ZNF354B NRDE2 KRT18P31 PAAF1 RP11-10O17.1 TMEM95 KLRD1 H4C11 HINFP AC004980.7 COX6CP1 TMEM190 AC008759.1 IFITM9P PATL2 CLBA1 H4C4 CYB561A3
